Kinase: PIK3CB (phosphatidylinositol-4,5-bisphosphate 3-kinase catalytic subunit beta)
Species: Homo sapiens
Database: KEA3, STRING library
Content: functional partners from STRING

Associated proteins (1768):
A1BG-AS1, ABCE1, ABI1, ABL1, ABL2, ACBD3, ACLY, ACOT11, ACSM3, ACTA1, ACTA2, ACTB, ACTBL2, ACTC1, ACTG1, ACTG2, ACTL10, ACTL6A, ACTL6B, ACTL7A, ACTL7B, ACTL8, ACTL9, ACTR10, ACTR1A,
ACTR1B, ACTR2, ACTR3, ACTR3B, ACTR3C, ACTR5, ACTR8, ACTRT1, ACTRT2, ACTRT3, ACVR1, ACVR1B, ACVR1C, ACVR2A, ACVR2B, ACVRL1, ADAM17, ADCY5, ADCY6, AFF4, AGO4, AGTR2, AIF1, AIF1L, AIRE,
AK6, AKT1, AKT1S1, AKT2, AKT3, ALDH16A1, ALK, ALS2CL, AMHR2, ANAPC1, ANGPT1, ANGPT2, ANK1, ANK2, ANK3, ANKAR, ANKDD1A, ANKDD1B, ANKEF1, ANKFY1, ANKLE1, ANKMY2, ANKRA2, ANKRD27, ANKRD42,
ANKRD44, ANKRD46, ANKRD49, ANKRD53, ANKRD60, ANKRD61, ANKRD65, ANKS6, ANXA5, AP1M2, APAF1, APCDD1L, APPL1, AR, ARAF, ARF1, ARF3, ARF4, ARF5, ARF6, ARHGAP22, ARHGAP4, ARHGEF2, ARHGEF7, ARID4A,
ARID4B, ARL1, ARL10, ARL11, ARL13B, ARL14, ARL15, ARL16, ARL17A, ARL17B, ARL3, ARL4A, ARL4C, ARL4D, ARL5A, ARL5B, ARL5C, ARL6, ARL8A, ARL8B, ARL9, ARRB1, ARTN, ASB7, ASF1A,
ASF1B, ASH1L, ASPM, ATAD2B, ATCAY, ATF2, ATG10, ATG12, ATG13, ATG14, ATG16L1, ATG2A, ATG3, ATG5, ATG9A, ATM, ATP6V1B1, ATP6V1B2, ATP6V1F, ATP8A1, ATRX, ATXN2, ATXN2L, ATXN7, ATXN7L1,
AURKA, AURKB, AXIN1, AXL, B2M, BARD1, BATF3, BAZ1A, BAZ1B, BAZ2A, BAZ2B, BCAT2, BCKDK, BCL11A, BCL2L1, BCL2L11, BCL3, BECN1, BIVM-ERCC5, BLK, BLM, BLNK, BMPR1A, BMPR1B, BMPR2,
BOLA2, BOLA2B, BPTF, BRAF, BRCA1, BRCA2, BRCC3, BRD2, BRD3, BRD4, BRD8, BRDT, BRWD1, BRWD3, BTAF1, BTK, C12orf43, C3AR1, C4orf33, C5AR1, CABP1, CABP2, CABP4, CABP5, CABP7,
CACNG2, CACUL1, CALB1, CALB2, CALM1, CALM2, CALM3, CALML3, CALML4, CALML5, CALML6, CALN1, CAMK2A, CAMK2B, CAMK2D, CAMK2G, CAMLG, CAND1, CARD11, CARD16, CASK, CASP2, CASP3, CASP6, CASP9,
CAT, CBL, CBLB, CCNA1, CCNA2, CCNB1, CCNB2, CCNB3, CCND1, CCND2, CCND3, CCNE1, CCNE2, CCNF, CCNG1, CCNG2, CCNI, CCNI2, CCNJL, CCNO, CCNP, CD19, CD28, CD2AP, CD3G,
CD40, CD40LG, CD74, CDC14A, CDC14B, CDC20, CDC20B, CDC25A, CDC25B, CDC25C, CDC42, CDC42BPA, CDC42EP3, CDC45, CDC6, CDC7, CDK1, CDK12, CDK14, CDK15, CDK16, CDK17, CDK18, CDK2, CDK3,
CDK4, CDK6, CDKN1B, CDKN2A, CDKN2D, CDKN3, CDS1, CDS2, CECR2, CENPE, CETN1, CETN2, CETN3, CFAP44, CHCT1, CHD1, CHD1L, CHD3, CHD4, CHD5, CHD6, CHD7, CHD8, CHD9, CHEK1,
CHEK2, CHP1, CHP2, CHST14, CHTF18, CHUK, CIB1, CIB2, CIB3, CIB4, CKAP5, CLEC7A, CLIP4, CLXN, CNOT1, COG5, COP1, COPS5, COPS6, COQ7, CPLANE2, CREBBP, CRK, CRKL, CSAD,
CSF1, CSF1R, CSF2, CSF2RA, CSF2RB, CSH2, CSMD1, CSNK1E, CSNK2A1, CSNK2A2, CSNK2A3, CT55, CTNNB1, CUL1, CUL3, CUL5, CUX1, CUX2, CXCL12, CXCR4, CYCS, CYTH3, DCAF10, DCPH1, DCUN1D1,
DCUN1D2, DCUN1D4, DDIT4, DDX60, DDX60L, DEFB103A, DEFB103B, DGKE, DGKG, DHX58, DIPK2A, DIRAS1, DIRAS2, DIRAS3, DISC1, DKK2, DLL3, DMAP1, DMC1, DMWD, DNA2, DNAAF2, DNAI4, DNAJC27, DNAJC6,
DNM1L, DOCK5, DOLPP1, DRC10, DRC8, DTHD1, DUSP1, DUSP10, DUSP12, DUSP13B, DUSP14, DUSP15, DUSP16, DUSP18, DUSP19, DUSP2, DUSP21, DUSP22, DUSP23, DUSP26, DUSP28, DUSP29, DUSP3, DUSP4, DUSP5,
DUSP6, DUSP7, DUSP8, DUSP9, DVL3, E2F1, E2F2, E2F3, E2F4, E2F5, E2F6, E2F7, E2F8, EDN1, EEA1, EFCAB11, EFCAB13, EFCAB3, EFCAB6, EFCAB7, EFCAB9, EFNB1, EFNB2, EFR3A, EFR3B,
EGF, EGFR, EGR2, EHD1, EHMT1, EHMT2, EIF2AK1, EIF2AK3, EIF2AK4, EIF3F, EIF3H, EIF4E, EIF4E1B, EIF4E2, EIF4E3, EIF4EBP1, EIF4EBP2, ELF2, EML1, EML2, EML3, EML4, EML5, EML6, ENOX1,
ENOX2, EP300, EP400, EP400P1, EPC1, EPC2, EPHA3, EPHB4, EPM2A, EPS8, EPS8L1, EPS8L2, EPS8L3, ERAS, ERBB2, ERBB3, ERBB4, ERCC4, ERCC5, ERCC6, ERCC6L, ERCC6L2, ERRFI1, ERVW-1, ESPL1,
ESR1, ETF1, EXO1, EXOC2, EZH1, EZH2, F3, F8A1, F8A2, FANCM, FAR1, FAR2, FAS, FASLG, FASN, FBF1, FBH1, FCER1G, FCGR1A, FCGR2A, FCGR3A, FCHSD1, FCHSD2, FEM1A, FEM1B,
FEM1C, FEN1, FER, FES, FGD1, FGD3, FGD4, FGF1, FGF10, FGF16, FGF18, FGF19, FGF2, FGF20, FGF22, FGF23, FGF3, FGF4, FGF6, FGF7, FGF9, FGFR1, FGFR2, FGFR3, FGFR4,
FGR, FIG4, FKBP10, FKBP11, FKBP14, FKBP15, FKBP1A, FKBP1B, FKBP1C, FKBP2, FKBP3, FKBP4, FKBP5, FKBP6, FKBP7, FKBP8, FKBP9, FLRT1, FLT1, FLT3, FLT4, FMN1, FMR1, FN1, FNBP1,
FNBP1L, FOS, FOXA1, FOXA2, FOXA3, FOXC1, FOXC2, FOXD1, FOXD2, FOXD3, FOXD4, FOXD4L1, FOXD4L3, FOXD4L4, FOXD4L5, FOXD4L6, FOXE1, FOXE3, FOXF1, FOXF2, FOXG1, FOXH1, FOXI1, FOXI2, FOXI3,
FOXJ1, FOXJ2, FOXJ3, FOXK1, FOXK2, FOXL1, FOXL2, FOXM1, FOXN1, FOXN2, FOXN3, FOXN4, FOXO1, FOXO3, FOXO4, FOXO6, FOXP1, FOXP4, FOXQ1, FOXR1, FOXR2, FOXS1, FRK, FRS2, FYN,
FYRD1, FZD3, FZR1, G2E3, GAB1, GAB2, GAB4, GABRB2, GABRB3, GADL1, GAK, GAPDH, GAPVD1, GART, GCDH, GCK, GCN1, GDF11, GDNF, GEM, GEN1, GFRA1, GFRA2, GFRA3, GFRA4,
GIGYF1, GINS2, GNA11, GNA15, GNAI1, GNAI2, GNAI3, GNAQ, GNB1, GNB1L, GNB2, GNB3, GNB4, GNB5, GNG10, GNG11, GNG12, GNG13, GNG2, GNG3, GNG4, GNG5, GNG7, GNG8, GNGT1,
GNGT2, GP1BA, GP1BB, GP5, GP6, GP9, GPD2, GPN2, GRAP, GRAP2, GRAPL, GRB10, GRB2, GSK3A, GSK3B, GTPBP1, GUCA1A, GUCA1B, GUCA1C, GYS1, H2BC5, HACE1, HARS1, HARS2, HBEGF,
HCK, HCST, HDAC1, HDAC10, HDAC11, HDAC2, HDAC3, HDAC4, HDAC5, HDAC6, HDAC7, HDAC8, HDAC9, HELB, HELLS, HELZ, HELZ2, HGF, HIF1A, HLA-E, HLTF, HPCA, HPCAL1, HPCAL4, HRAS,
HSD17B12, HSD17B3, HSDL1, HSF1, HSF2, HSP90AA1, HTR1B, HUNK, IARS1, ICOS, ID3, IDE, IFIH1, IFNG, IFT122, IFT80, IGBP1, IGF1, IGF1R, IGF2, IGF2BP2, IGF2R, IGHMBP2, IGHV3-11, IGLL5,
IKBKB, IKBKE, IL1B, IL2, IL2RA, IL2RB, IL2RG, IL3, IL3RA, IL4, IL5, IL5RA, IL6, IL6ST, ILK, IMMT, ING1, ING2, ING3, ING4, ING5, INO80, INPP1, INPP4A, INPP4B,
INPP5B, INPP5D, INPP5E, INPP5F, INPPL1, INS, INSR, INSRR, INTS2, INVS, IP6K1, IP6K2, IP6K3, IPMK, IRAK1, IRAK3, IRAK4, IRS1, IRS2, IRS4, ITGA2, ITGA2B, ITGA4, ITGA8, ITGAM,
ITGB1, ITGB2, ITGB3, ITGB5, ITK, ITPKB, ITPKC, ITPR1, ITPR2, ITPR3, ITSN1, ITSN2, JAK1, JAK2, JAK3, JAZF1, JPH1, JPH2, JPH3, JUN, JUP, KANK1, KANK2, KANK3, KANK4,
KAT2A, KAT2B, KAT5, KAT6A, KAT6B, KAT7, KAT8, KCNB1, KCNB2, KCNIP1, KCNIP2, KCNIP3, KCNIP4, KCNJ11, KDR, KHDRBS2, KIDINS220, KIF11, KIF12, KIF13A, KIF13B, KIF14, KIF15, KIF16B, KIF17,
KIF18A, KIF18B, KIF19, KIF1A, KIF1B, KIF1C, KIF20A, KIF20B, KIF21A, KIF21B, KIF22, KIF23, KIF24, KIF25, KIF26A, KIF26B, KIF27, KIF2A, KIF2B, KIF2C, KIF3A, KIF3B, KIF3C, KIF4A, KIF4B,
KIF5A, KIF5B, KIF5C, KIF6, KIF7, KIF9, KIFC1, KIFC2, KIFC3, KIN, KIRREL1, KIT, KITLG, KIZ, KL, KLB, KLHL18, KLRC2, KLRD1, KMT2A, KMT2B, KMT2C, KMT2D, KMT5A, KRAS,
KRT5, KSR1, KSR2, LANCL3, LAT2, LCK, LCN2, LCP2, LEF1, LEKR1, LEP, LHCGR, LIFR, LIG1, LIG3, LIG4, LIMK1, LIMK2, LONRF2, LOX, LPAR1, LPAR2, LPAR3, LRRC32, LRRC59,
LRRC61, LRRK1, LRRK2, LRRN3, LYN, LYZ, MAF1, MAFA, MAGI3, MAP2K1, MAP2K2, MAP2K4, MAP2K7, MAP3K1, MAP3K10, MAP3K11, MAP3K14, MAP3K19, MAP3K2, MAP3K21, MAP3K3, MAP3K7, MAP3K8, MAP3K9, MAP4K1,
MAP4K2, MAP4K3, MAP4K5, MAPK1, MAPK10, MAPK11, MAPK12, MAPK13, MAPK14, MAPK15, MAPK3, MAPK4, MAPK6, MAPK7, MAPK8, MAPK9, MAPKAP1, MAPKAPK5, MAST1, MCL1, MCM10, MCM2, MCM3, MCM4, MCM5,
MCM6, MCM7, MCM8, MCM9, MCMDC2, MCPH1, MDM2, MDM4, MEAF6, MED21, MED7, MEIOB, MELK, MEST, MET, MIB1, MIB2, MICAL2, MICAL3, MINDY3, MITF, MLLT1, MLLT3, MLST8, MME,
MMP1, MOB1B, MON2, MOSPD1, MOSPD3, MOV10, MOV10L1, MPHOSPH8, MPL, MPND, MRAS, MRE11, MRGBP, MRPL16, MRPL2, MRPL4, MRPL53, MRPS18A, MRPS31, MRPS34, MSH2, MSH3, MSH4, MSH5, MSH6,
MSL2, MST1R, MSTN, MTFP1, MTMR2, MTOR, MUS81, MYC, MYD88, MYL1, MYL10, MYL11, MYL12A, MYL12B, MYL2, MYL3, MYL4, MYL5, MYL6, MYL6B, MYL7, MYL9, MYO3A, MYO3B, MYO9A,
MYSM1, NBN, NCALD, NCBP2, NCBP2L, NCS1, NEBL, NEK4, NF1, NFAT5, NFE2L1, NFKB1, NFKB2, NFKBIA, NFKBIE, NGF, NGFR, NIM1K, NKX2-1, NLGN3, NLN, NMRK1, NMRK2, NOL8, NOS3,
NOTCH1, NOX3, NPHS1, NPHS2, NPIPB3, NPRL2, NPRL3, NRAS, NRBF2, NRDC, NRG1, NRG2, NRG3, NRTN, NSD1, NSD2, NSD3, NSMCE2, NTRK1, NTRK2, NTRK3, NUP214, NWD1, NWD2, OCM,
OCM2, OCRL, OGT, OR10A2, OR10A4, OR10A5, OR10A7, OR2D2, OR2D3, ORC1, ORC2, PAK1, PAMR1, PAQR7, PARK7, PARP1, PASK, PAX6, PAX8, PBRM1, PCBP1, PCNA, PDE3B, PDE6B, PDGFB,
PDGFRA, PDGFRB, PDIK1L, PDK1, PDK2, PDK3, PDK4, PDPK1, PGF, PGR, PGS1, PHF11, PHF21A, PHF21B, PHF6, PHF7, PHIP, PHKA2, PHLPP1, PHLPP2, PHYKPL, PI3, PI4K2A, PI4K2B, PI4KA,
PI4KB, PIDD1, PIF1, PIH1D1, PIH1D2, PIK3AP1, PIK3C2A, PIK3C2B, PIK3C2G, PIK3C3, PIK3CA, PIK3CD, PIK3CG, PIK3IP1, PIK3R1, PIK3R2, PIK3R3, PIK3R4, PIK3R5, PIK3R6, PIKFYVE, PIM1, PIM2, PIM3, PINK1,
PIP4K2A, PIP4K2B, PIP4K2C, PIP4P1, PIP4P2, PIP5K1A, PIP5K1B, PIP5K1C, PIP5KL1, PKDCC, PKN1, PKN2, PKN3, PLA2G4A, PLCB1, PLCB2, PLCB3, PLCB4, PLCD1, PLCD3, PLCD4, PLCE1, PLCG1, PLCG2, PLCH1,
PLCH2, PLCL1, PLCL2, PLCZ1, PLD1, PLD2, PLD6, PLEK, PLEK2, PLEKHA5, PLEKHA6, PLPP2, PLSCR1, PLSCR2, PLSCR3, PLSCR4, PLSCR5, POLA1, POLD1, POLE, POLH, POLI, POLK, POLR2A, POTEB2,
POTEC, POTED, POTEE, POTEF, POTEG, POTEH, POTEI, POTEJ, POTEM, PPA2, PPARG, PPM1D, PPP1R12C, PPP1R42, PPP2R1B, PPP2R2A, PPP2R3A, PPP2R5C, PPP2R5E, PPP3CA, PPP3CB, PPP3CC, PPP3R1, PPP3R2, PPP4R3A,
PPP4R3B, PPRC1, PREX1, PREX2, PRIM1, PRKAA1, PRKAA2, PRKAB1, PRKAB2, PRKACA, PRKACB, PRKACG, PRKAG1, PRKAR1A, PRKCD, PRKCE, PRKCH, PRKCI, PRKCQ, PRKCZ, PRKDC, PRKG1, PRKG2, PRKX, PROM2,
PRPF3, PRPF8, PRPSAP1, PSEN1, PSEN2, PSMD14, PSMD7, PSPN, PTEN, PTK2, PTK2B, PTPDC1, PTPN1, PTPN11, PTPN2, PTPRF, PUM1, PUM2, PVALB, RAB11A, RAB11B, RAB11FIP3, RAB11FIP4, RAB12, RAB14,
RAB25, RAB28, RAB2A, RAB2B, RAB39A, RAB39B, RAB42, RAB4A, RAB4B, RAB5A, RAB6B, RABGEF1, RABL2A, RABL2B, RAC1, RAC2, RAC3, RACGAP1, RAD1, RAD17, RAD18, RAD21, RAD21L1, RAD50, RAD51,
RAD51B, RAD51C, RAD51D, RAD52, RAD54B, RAD54L, RAD54L2, RAF1, RAI1, RALA, RALB, RALGAPA1, RAP1A, RAP1B, RAP2A, RAP2B, RAP2C, RASD1, RASD2, RASGRF2, RASL10A, RASL10B, RASL11A, RASL11B, RASL12,
RB1CC1, RBM26, RBSN, RCVRN, REC8, RECQL, RECQL4, RECQL5, RELA, REM1, REM2, RERG, RERGL, RET, REV1, REV3L, RFC1, RFC2, RFC3, RFC4, RFC5, RFX2, RFX3, RFX4, RFX5,
RFX6, RFX7, RFX8, RGS4, RHBDL3, RHEB, RHEBL1, RHOA, RHOB, RHOBTB1, RHOBTB2, RHOBTB3, RHOC, RHOD, RHOF, RHOG, RHOH, RHOJ, RHOQ, RHOT1, RHOT2, RHOU, RHOV, RICTOR, RIGI,
RIOK1, RIOK2, RIPK1, RIPK4, RIT1, RIT2, RNASEL, RND1, RND2, RND3, ROCK1, ROCK2, ROR1, ROS1, RPA1, RPA2, RPA4, RPIA, RPL8, RPS6, RPS6KA1, RPS6KA3, RPS6KB1, RPS6KB2, RPTOR,
RRAD, RRAGA, RRAGB, RRAGC, RRAGD, RRAS, RRAS2, RRM1, RRM2, RRM2B, RUVBL1, RUVBL2, S100B, SACM1L, SAMD1, SAMTOR, SART3, SBF2, SBNO1, SCGN, SCN9A, SDAD1, SDHC, SERPINA4, SESN1,
SESN2, SESN3, SETBP1, SETD1A, SETD1B, SETD2, SETD7, SETDB1, SETDB2, SETMAR, SETX, SF3B5, SFN, SGF29, SGK1, SGK2, SGK3, SH2D2A, SHANK1, SHANK2, SHC1, SHC2, SHC4, SHPRH, SHQ1,
SIN3A, SIN3B, SIRT1, SIRT3, SIRT5, SKIC8, SLC25A16, SLC2A1, SLC2A10, SLC2A2, SLC2A4, SLC2A6, SLC2A9, SLC6A4, SLC7A1, SLF1, SLPI, SMARCA1, SMARCA2, SMARCA4, SMARCA5, SMARCAL1, SMG1, SMPD2, SMYD1,
SMYD2, SMYD3, SMYD4, SMYD5, SNAP29, SNCA, SNX1, SNX10, SNX11, SNX12, SNX2, SNX22, SNX3, SNX30, SNX4, SNX7, SNX8, SOCS4, SOCS5, SOCS6, SOD2, SOS1, SOS2, SOX9, SPARC,
SPATA21, SPO11, SPOP, SPRED2, SRC, SRCAP, SRGAP1, SRGAP2, SRGAP2B, SRGAP2C, SRGAP3, SRMS, SRPRB, SSH1, SSH2, SSH3, SSRP1, STAG1, STAMBP, STAMBPL1, STARD9, STAT1, STAT3, STAT5A, STK11,
STK32A, STK32B, STK32C, STK35, STK38, STK38L, STK40, STN1, STYX, STYXL1, STYXL2, SUCLG2, SUGT1, SUPT20H, SUPT3H, SUV39H1, SUV39H2, SYK, SYNJ1, SYNJ2, TADA1, TADA2A, TADA2B, TADA3, TAF1,
TAF10, TAF12, TAF1L, TAF3, TAF5, TAF5L, TAF6, TAF6L, TAF7, TAF7L, TAF9B, TBK1, TBL1X, TBL1XR1, TBL2, TBP, TBPL1, TBPL2, TCF20, TEC, TEK, TELO2, TEN1-CDK3, TEP1, TERT,
TESC, TFEB, TG, TGFA, TGFBR1, TGFBR2, TGM5, THOP1, THRA, THRB, TIAM1, TIAM2, TIMELESS, TIPIN, TIRAP, TLN1, TLN2, TLR2, TLR3, TLR4, TLR8, TMEM130, TMEM52B, TNF, TNFSF10,
TNK2, TNKS, TNKS2, TNNC1, TNNC2, TNS1, TNS2, TNS3, TNS4, TOP2A, TOP2B, TOPBP1, TP53, TP53BP1, TP53TG5, TP63, TPR, TPST2, TPTE, TPTE2, TRADD, TRAF2, TRAF6, TRAT1, TREM2,
TRIB1, TRIB2, TRIB3, TRIM23, TRIP10, TRPM1, TRPM2, TRPM3, TRPM4, TRPM5, TRPM6, TRPM7, TRPM8, TSC1, TSC2, TSEN54, TSHR, TSSK1B, TSSK2, TSSK3, TSSK4, TSSK6, TTI1, TXK, TYK2,
TYRO3, TYROBP, UBC, UBE2V1, UBE2V2, UBE3B, UBL4A, UBR4, UBR5, UBTF, UCK1, UCK2, UCKL1, UGT1A1, UGT1A10, UGT1A3, UGT1A4, UGT1A5, UGT1A6, UGT1A7, UGT1A8, UGT1A9, UGT2A2, UGT2A3, UGT2B10,
UGT2B11, UGT2B15, UGT2B17, UGT2B28, UGT2B4, UGT2B7, UGT3A1, UGT3A2, UGT8, ULK1, ULK2, ULK3, ULK4, UNK, UPF1, UPF2, UPF3A, UPF3B, UPK2, UQCRFS1, UROD, USP10, USP32, USP54, USP6NL,
UVRAG, VAC14, VAPA, VAPB, VAV1, VAV2, VAV3, VDR, VEGFA, VGLL4, VPS11, VPS16, VPS18, VPS39, VPS52, VPS53, VPS54, VPS8, VSNL1, WAS, WASL, WDFY1, WDFY2, WDHD1, WDR17,
WDR18, WDR20, WDR26, WDR33, WDR37, WDR38, WDR59, WDR7, WDR72, WDR77, WDSUB1, WDTC1, WEE1, WIPF1, WIPF2, WIPF3, WNT5A, WRN, WWTR1, XRCC3, XRCC6, XTBD1, YAP1, YEATS2, YEATS4,
YES1, YLPM1, YWHAB, YWHAE, YWHAG, YWHAH, YWHAQ, YWHAZ, ZAP70, ZC3H12A, ZC3H12B, ZC3H12C, ZDHHC1, ZFAND4, ZGRF1, ZMYND15, ZNFX1, ZRANB3
